Set: HMGB2 human tf ARCHS4 coexpression
Species: Homo sapiens
Database: Enrichr library ARCHS4 TFs Coexp
Set type: genes whose expression correlates most with the named gene across public RNA-seq samples
Resource: http://amp.pharm.mssm.edu/archs4

Genes (299):
RUMY2, PSMA4, NASP, NEIL3, CCDC18, PA2G4, MCM3, TFB1M, KIF11, RUMY3, HP1BP3, ERCC6L, BARD1, MXD3, PLK1, TUBB, RMI2, NCAPH, MIS18A, CHEK2, CENPN, SFPQ, H2AX, ESCO2, RAD51AP1,
NUF2, SUV39H2, CDCA2, FANCD2, KIF18B, AURKA, NUP37, CEP55, CHAF1A, ASPM, HELLS, BUB1B, FOXM1, CENPH, RFC4, PARPBP, RP11-424C20.2, RAN, ESPL1, DNAJC9, CENPA, ARHGAP19, STIL, KIF20B, KIF23,
RAD21, TDP1, KIF14, CENPU, WDHD1, GTSE1, NSD2, LIN9, KNSTRN, SNRPC, KPNA2, NUSAP1, G2E3, HAUS1, LMNB1, SUMO2, PRC1, H2AZ1, TUBA1B, RBMX, BIRC5, NCAPD2, MASTL, FANCG, HNRNPA2B1,
KNTC1, MAD2L1, CBX5, MZT1, TK1, BANF1, FBXO5, BRCA1, HNRNPF, EZH2, SGO2, SRSF7, CKS2, SNRPF, ANP32E, BORA, ARHGEF39, SINHCAF, SMC4, TROAP, SMARCC1, PBK, DIAPH3, KIF15, CIP2A,
CEP70, INCENP, GAS2L3, SACK1D, CNTRL, TCF19, NUDT1, CIT, KIF20A, SNRPD2, SASS6, BUB3, TACC3, RACGAP1, CCDC167, LBR, TTK, OIP5, CDC45, ESD, STX8P1, HMMR, PIMREG, HNRNPM, PCLAF,
CTD-2116N17.1, SSB, HNRNPC, CDKN2C, CCNF, DEK, DHFR, SRSF1, POLA2, PPIA, POLQ, NCAPG, RHNO1, DSN1, SUPT16H, PTMA, PRR11, RANBP1, IQGAP3, MCM7, EXOSC8, CCNA2, MCM10, MCM6, MELK,
NEK2, ATAD2, HNRNPD, CENPE, AC243687.1, CENPK, DCAF7, DTL, CKAP2, CCNB1, ILF2, NONO, HMGB2P1, ATAD5, BRCA2, MIS18BP1, CKS1B, SNRPB, CENPQ, TIMELESS, PARP1, FEN1, ANP32A, DEPDC1, SRSF2,
RRM1, PTTG1, WEE1, SRSF3, PCNA, RFC3, ANP32B, CENPO, CENPF, CBX3, RRM2, TPX2, LSM5, BUB1, SPC24, RUMY4, C21orf58, H4C3, TMPO, USP1, GINS2, ACTL6A, KIF22, SHCBP1, VRK1,
HMGN1, SMC2, RPS3, RFC5, ARL6IP1, GINS1, NDC80, RNASEH2A, MCM4, E2F8, RAD54B, CHEK1, MKI67, HNRNPR, E2F2, SNRPG, UBE2T, SNRPD3, HMGN2, SPAG5, CDC20, CENPL, ARHGAP11B, DDX39A, KIFC1,
WDR76, CDCA8, SKA2, HNRNPA1P7, SPDL1, MND1, CEP85, KIF2C, ARHGAP11A, HNRNPA1, TRIM59, UBE2C, TYMS, RUMY1, MTFR2, MYBL2, HMGB3, CENPM, MCM2, HJURP, DBF4, RAD51, PRIM1, ENY2, CKAP5,
EXO1, NEMP1, GMNN, CDCA3, FANCI, RPA3, SGO1, SAE1, POLD3, MGME1, XRCC5, HNRNPA3, CDCA7, LIG1, ZWINT, DEPDC1B, ECT2, CDKN3, TRAIP, PSRC1, HMGB1, CDC25C, POLE2, CDCA4, DLGAP5,
CLSPN, TOP2A, RAD54L, SKA3, AURKB, POC1A, SMC3, CDK1, CKAP2L, DTYMK, NCAPG2, PAICS, BLM, GPSM2, PPIH, ORC1, SRSF10, CDCA5, KIF18A, MED8, KIF4A, LDHB, PLK4, SKA1
